microtubule organizing center organization
Xenopus laevis, Gene Ontology annotations

A process that is carried out at the cellular level which results in the assembly, arrangement of constituent parts, or disassembly of a microtubule organizing center, a structure from which microtubules grow.

Identifier: GO:0031023
Synonyms: microtubule organising center organisation
Parent terms: is a microtubule-based process; is a cellular component organization; part of microtubule cytoskeleton organization
Child terms with annotated genes: centrosome cycle (30); ciliary basal body organization (7); centriole assembly (19)
Aspect: biological process
Evidence codes: IEA electronic annotation; ISS sequence or structural similarity

Genes annotated directly (3):
- clasp1.S (cytoplasmic linker associated protein 1 S homeolog): acts upstream of or within, ISS
- clasp1.L (cytoplasmic linker associated protein 1 L homeolog): acts upstream of or within, ISS
- haus2.L (HAUS augmin like complex subunit 2 L homeolog): acts upstream of or within, IEA

Further genes annotated to more specific terms (44):
- aurka.L (aurora kinase A L homeolog)
- aurka.S (aurora kinase A S homeolog)
- camsap3.L (calmodulin regulated spectrin associated protein family member 3 L homeolog)
- ccdc78.S (coiled-coil domain containing 78 S homeolog)
- ccp110.L (centriolar coiled-coil protein 110kDa L homeolog)
- ccp110.S (centriolar coiled-coil protein 110kDa S homeolog)
- cdc20b.L (cell division cycle 20B L homeolog)
- cep152.L (centrosomal protein 152kDa L homeolog)
- cep192.L (centrosomal protein 192kDa L homeolog)
- cep44.L (centrosomal protein 44kDa L homeolog)
- cep63.L (centrosomal protein 63kDa L homeolog)
- cep70.L (centrosomal protein 70kDa L homeolog)
- cntrob.L (centrobin, centriole duplication and spindle assembly protein L homeolog)
- dvl1.L (dishevelled segment polarity protein 1 L homeolog)
- dvl1.S (dishevelled segment polarity protein 1 S homeolog)
- dvl2.L (dishevelled segment polarity protein 2 L homeolog)
- dvl3.L (dishevelled segment polarity protein 3 L homeolog)
- dvl3.S (dishevelled segment polarity protein 3 S homeolog)
- e2f4.S (E2F transcription factor 4 S homeolog)
- haus3l.L (HAUS augmin like complex subunit 3 like L homeolog)
- haus4.L (HAUS augmin like complex subunit 4 L homeolog)
- haus5.L (HAUS augmin like complex subunit 5 L homeolog)
- haus6.L (HAUS augmin like complex subunit 6 L homeolog)
- haus7.S (HAUS augmin like complex subunit 7 S homeolog)
- haus8.L (HAUS augmin like complex subunit 8 L homeolog)
- intu.S (inturned planar cell polarity protein S homeolog)
- KIAA0753.S (KIAA0753 S homeolog)
- mcidas.S (multiciliate differentiation and DNA synthesis associated cell cycle protein S homeolog)
- nde1.L (nudE neurodevelopment protein 1 L homeolog)
- nde1.S (nudE neurodevelopment protein 1 S homeolog)
- pclaf.S (PCNA clamp associated factor S homeolog)
- plk1.S (polo like kinase 1 S homeolog)
- plk4.L (polo like kinase 4 L homeolog)
- poc1b.L (POC1 centriolar protein B L homeolog)
- poc5.L (POC5 centriolar protein L homeolog)
- rbm14.L (RNA binding motif protein 14 L homeolog)
- rbm14.S (RNA binding motif protein 14 S homeolog)
- rbm4.L (RNA binding motif protein 4 L homeolog)
- sass6.L (spindle assembly 6 homolog L homeolog)
- sclt1.S (sodium channel and clathrin linker 1 S homeolog)
- ssx2ip.L (SSX family member 2 interacting protein L homeolog)
- ssx2ip.S (SSX family member 2 interacting protein S homeolog)
- uvrag.L (UV radiation resistance associated L homeolog)
- uvrag.S (UV radiation resistance associated S homeolog)
